# gland cell morphology variant

Organism: Caenorhabditis elegans
Source: WormBase phenotype annotations

Any variation in the morphological appearance of gland cells compared to control animals.

Genes whose perturbation gives this phenotype (10):
- ceh-28 (Homeobox protein ceh-28): (allele) WBPaper00045065
- daf-4 (Cell surface receptor daf-4;Serine/threonine-protein kinase receptor;receptor protein serine/threonine kinase): (allele) WBPaper00045065
- dbl-1 (Protein dbl-1): (allele) WBPaper00045065
- K03A11.8 (ncRNA): (allele) WBPaper00045065
- let-502 (Rho-associated protein kinase let-502): (allele) WBPaper00040002
- peb-1 (FLYWCH-type zinc finger-containing protein peb-1): (RNAi) WBPaper00024643
- pha-2 (Homeobox protein HEX homolog pha-2): (allele) WBPaper00040002
- sma-1 (Spectrin beta chain): (allele) WBPaper00040002
- sma-6 (Serine/threonine-protein kinase receptor sma-6): (allele) WBPaper00045065
- unc-89 (Muscle M-line assembly protein unc-89): (allele) WBPaper00040002

Identifier: WBPhenotype:0000901
Parent terms: is a cell type morphology variant
